endoplasmic reticulum-lipid droplet tether activity
Homo sapiens, Gene Ontology annotations

The binding activity of a molecule that brings together a lipid droplet with an endoplasmic reticulum membrane, via membrane lipid binding, to establish membrane contact sites and mediate exchange and communication.

Identifier: GO:0170007
Parent terms: is a protein-membrane adaptor activity
Aspect: molecular function
Evidence codes: TAS traceable author statement

Genes annotated directly (2):
- FITM1 (fat storage inducing transmembrane protein 1): enables, TAS
- FITM2 (fat storage inducing transmembrane protein 2): enables, TAS
